glycine betaine transport
Macaca mulatta, Gene Ontology annotations

The directed movement of glycine betaine, N-trimethylglycine, into, out of or within a cell, or between cells, by means of some agent such as a transporter or pore.

Identifier: GO:0031460
Synonyms: N-trimethylglycine transport
Parent terms: is a amino-acid betaine transport
Aspect: biological process
Evidence codes: IEA electronic annotation

Genes annotated directly (1):
- SLC7A6 (solute carrier family 7 member 6): involved in, IEA
